# rRNA (cytosine-2'-O-ribose)-methyltransferase activity

Organism: Escherichia coli K-12
Source: Gene Ontology annotations
Aspect: molecular function
Evidence codes: IBA biological aspect of ancestor; IDA direct assay; IEA electronic annotation; IMP mutant phenotype

Catalysis of the reaction: S-adenosyl-L-methionine + rRNA = S-adenosyl-L-homocysteine + rRNA containing 2'-O-methylcytosine.

Genes annotated directly (2):
- rlmM (23S rRNA 2'-O-ribose C2498 methyltransferase): enables, IDA PMID:19400805; IBA
- rsmI (16S rRNA 2'-O-ribose C1402 methyltransferase): enables, IDA PMID:19965768; IMP PMID:19965768; IBA; IEA

Identifier: GO:0070677
Synonyms: rRNA (cytosine-2'-O-)-methyltransferase activity
Parent terms: is a rRNA (cytosine) methyltransferase activity; is a RNA 2'-O-methyltransferase activity
